Factor: Spi1 (Spi-1 proto-oncogene)
Organism: Mus musculus
Source: ChIP-Atlas target genes
Method: ChIP-seq peaks within 1 kb of the transcription start site, averaged over public experiments; at most 1,000 genes are listed

Genes ranked by mean peak score (999):
Pira6, Pira7, Pira4, Pira11, Gm14548, Kif3b, Zfp809, Actr2, Cd53, Slc39a13, Cd300lf, Slc43a2, Capn10, Ptgr2, E2f1, Pirb, Dusp5, Gm5165, Wdr43, Nckap1l, Cyp4f18, Fgd2, Tnni2, Pira2, Arpp19,
Ywhag, Gcc2, Nup54, Wdfy4, Pira1, Tnfaip3, Tmem229b, Aplf, Arsg, Pik3cg, Slc16a6, 9930111J21Rik2, H3c6, Tet3, Prr14l, Pop7, Pacc1, Kifc1, Tlr6, 9930111J21Rik1, Tfb2m, Cnst, Mtpn, Abraxas2, Vrk1,
Zfp869, Eaf2, Gm5431, Catsperg1, Dapp1, Dpep2, Hgh1, Nceh1, Cst3, Samsn1, Tatdn1, Ndufb9, Gm19774, Rassf1, Scimp, Ostf1, Nmrk1, Madd, Synj1, Atxn2l, Rcan1, Gsto2, Treml6, Trmt112, Prdx5,
Rchy1, Filip1l, Picalm, Lims1, Tlr4, Mfsd12, Gpatch2l, Cnpy3, Sec14l1, Itgav, D8Ertd738e, Glt6d2, Atic, Itpr2, Slfn5, Rab32, Arhgap9, Gpd2, Rps8, Vps13b, Dync2i2, Samd9l, Exoc7, Cenpa, Rfc2,
C5ar2, Spaca9, Alox5ap, H2-Q4, Casp8ap2, Polm, Ferry3, Atrnl1, Oasl1, Slc16a14, Gm38396, Cfp, Tmx1, Ikbkb, Grb2, Zfp97, H2-Q9, H2-Q7, Atp9b, Rgs18, Apbb1ip, Laptm5, Ptpn12, E2f8, Ppa2,
Srsf2, Mfsd11, Fcgr2b, Psma5, Slc22a15, Zfp706, Tfg, Matcap2, Nlrc4, Ythdf3, Cnot8, Traf3ip3, Syf2, Eipr1, Fcer1g, Syk, Iqgap1, Slc15a3, Pisd, Chst11, Fbxw7, Tbc1d10b, Mylpf, Zfp944, Zfp758,
Anapc4, Icam1, Ppp4r3b, Zfp943, Zfp942, Klf7, Tada3, Arpc4, Clpp, Zfp955a, Zfp955b, Or4e2, Slc39a1, Nfyc, Ticrr, Sh3tc1, H2-Q8, H2-Q6, Timeless, Vamp1, Slx1b, Bola2, Pdxk, Plpp1, Rad51ap1,
Dock10, Faxdc2, Tlr9, Abracl, Phf11b, Cyrib, Alg9, Padi2, Arhgap25, Orai3, Slfn8, Gpr18, Trappc9, Dynlt4, Ccdc88b, Rwdd1, Cdkl4, Tm6sf1, Zfp445, Prorsd1, Oat, Rnf38, Lsm2, Spsb3, Nubp2,
Pold4, Ywhab, Plekhg1, Rpl17, Eri1, Gusb, Vps4b, I830077J02Rik, Eloa, Togaram1, Klhl28, Or5v1, Tbkbp1, Zfp748, C1qc, Ctbs, Adsl, Tpr, Odr4, Elf1, Ltn1, Ppil3, Nif3l1, Trnt1, Dnajc10,
Efcab14, Rgs14, Rps3, A530064D06Rik, Cd300a, Kcne3, Itprip, Cdk12, Oard1, Nfya, H2-K1, Ubxn1, Fcrl1, Ubtd1, Mms19, Pkn1, Anln, Trem2, S100a4, Tlr5, Tagap, Sfxn3, Hacd3, Strada, Zfp617,
Arid5a, Acy1, Zfp1006, Lrrk1, Hcls1, Nfam1, Fam53a, Vav1, Clec12a, Zfp69, Sbno2, Smim15, Sh2b3, Clec10a, Sgk3, Erp29, Sh3bp2, Cbfb, Ubac2, Sema4d, Phf11a, Gmip, Inpp5f, Timm23, Parg,
Slc22a4, Irf2, Pgghg, Wwox, Plpbp, Dennd1c, Lpxn, Tesk2, Wtap, Atg5, Aftph, Dguok, Manbal, Orc4, Mbd5, Igsf6, Arpc2, Cytip, Mrpl52, Zc3h8, Phf12, Cyth1, Stk4, Il7r, Fcrl2,
Srsf4, Tex261, Rgs19, Naga, Ssr4, Idh3g, Mterf1b, Inpp5d, Cbl, Tacc1, Ncf4, Slc25a25, Accs, Usf1, Sirpa, Rassf5, Zfp90, Mterf1a, Scrt2, Rnf20, Arhgdib, Nlrp1b, A630001G21Rik, Ptbp3, Rsl24d1,
Slc6a12, Phf14, Skic3, Arsk, Odad1, Bin2, Zfp87, Snx20, Tmcc3, Samd8, Atp6v0b, Clec4a3, Glg1, Msto1, Hspa4, Fam168a, Apoe, Tmem184c, Adck5, Cox16, Rbm43, Armc5, Zfp696, Ampd3, Tmem208,
Fbxl9, Pld4, Prune1, Cyb5r1, Gpr108, Dok3, Zcwpw2, Bcl2a1d, Ctss, Exoc2, Oxct1, Casp8, Edn1, Ints7, Dtl, Cyp4f16, Tor1aip2, Vav3, Mpeg1, Fam110a, Lyrm2, Bcl2a1b, Znrf3, Zfp84, Hpgds,
Id3, Ube2q1, Serinc5, Wipf1, Hddc2, Tor1aip1, Abcc10, Ric8b, Ralb, 1810009A15Rik, Ccdc15, Clec4a1, Atp2c1, Ebna1bp2, Cfap57, Ap1s3, Nek11, Aste1, Rin3, Gstcd, Irag2, Bst1, Neil1, Nip7, Cog8,
Casp9, Serpinb12, Tespa1, Nr1d2, Slc9a1, Fus, Unc50, Coa5, Cab39, Tiparp, Paqr7, Ddx24, Lin37, Gm46430, Washc4, Atxn7l1, Cgas, Sh3bp5, Clec4a2, Fam120b, Kif20b, Atp8b4, Grsf1, Sumo1, Mavs,
Ddx46, Bcl2a1a, Ift57, Tcirg1, Fcgr1, Clec5a, Pacs2, Hspa1a, Hspa1l, Wdfy2, Stx12, Polr2h, Cmtm7, Aopep, Gpn2, Xdh, Sh3bp4, Usp1, N4bp2l1, Mgl2, Shtn1, Ttc5, Slc45a4, Igsf8, Gimap6,
Cybc1, Gdi2, Fbp2, Kin, Atp5f1c, Ano6, Cdc42, Pdcl3, Cnot10, Myo5a, Ugt1a7c, Rae1, Rnf5, Sema6b, Sphk2, Zfpl1, Cdca5, Vcpip1, Bcan, Rps19, Zfp385a, Traf7, Rpl35a, Iqcg, Hnrnpf,
Cyth4, Irf2bpl, Rps19bp1, Manba, Nubp1, Cdiptos, Cdipt, Myh9, Arhgef2, Palb2, Dctn5, Ipo13, Zpr1, Rpl14, Parp10, Itga4, Abi1, Slc52a2, Fbxl6, Prkag1, Elovl1, Tph2, Plat, Slc17a5, Ppp1r11,
Spi1, Atp8a1, Ppfibp2, Tlr11, Diablo, Shisa5, Rab11fip1, Wdr73, H2-Oa, Tssc4, Ranbp2, Cacybp, Cdc5l, Rpl10, Edem1, Arl14ep, Xrcc6, Desi1, Nckipsd, Rel, Rnase6, Cyp27a1, Aldh3a2, Adgre4, Ly75,
Sco2, Sra1, Kdm7a, Sfxn2, Arl3, Rbpms, Btf3, Vps37b, Got2, Spata24, Srf, Stat6, Cfl1, Lin7c, Cyp4v3, Txndc2, Myg1, Hmx2, Plec, Cox17, Wdr59, Adamts13, Slc6a6, Zfp52, Cep43,
Idh2, Tbc1d5, Dock1, Rwdd2b, Rbm3, Nck1, Ccdc121rt3, S100a10, Tbc1d1, Crem, Ndst2, Atp2a3, Ccr1l1, Lcp2, Trim56, Kdm3b, Fibp, Eif3j2, Eif3j1, Chid1, Paxx, Ppm1m, Lrp10, Pik3r5, Anxa7,
P2ry6, H2-L, H2-D1, Bcl2a1c, Comt, Gabarap, Dnajb6, Khdc4, Zfp383, Hagh, Osgin1, Vac14, Dennd4b, Ppp4c, Nkain3, Dlg1, Cpsf3, Psmg4, Trappc5, Enthd1, Ehd1, Ptk2b, Rpl27, Mrps16, Nmt1,
Nmt2, Dennd5a, Uggt1, Pf4, Dnajc24, Irgm2, Wipi2, Ttc9c, Hnrnpul2, Trmt2a, Ranbp1, Sipa1l1, Prkab1, Chmp4b, Trmt1, Smc2, Rhpn2, Mocs1, Sh3glb1, Tmem150b, Cers6, Slc35a5, Atg3, Mtmr6, Papola,
Polg, Fli1, Arrb2, Slc8b1, Slc27a1, Fes, Arhgap15, Apobr, Sp2, Ebi3, Tyw1, Zfp54, Skap2, Tsen54, Serinc2, Api5, Imp4, Vma22, Arhgap22, Cln3, Naa50, Atp6v1a, Ogfod1, Nudt21, Arap3,
Btrc, Rps12, Med8, Szt2, Commd6, Grk3, Arpc5, Jdp2, Acat1, Cd5, Dffa, Ufc1, Ptafr, Dpp8, Bms1, Pacsin2, Tmem144, Myo1g, Hgf, Arih2, Zfp560, Slc2a9, Noc3l, Polr1e, Kifc5b,
Fem1c, Cd82, Trappc4, Rps25, Dusp2, Itgb2, Taldo1, Rgl1, Gfi1b, Sgms1, Tapbp, Golim4, Fam111a, Dazap2, Cep120, Tmem156, Elmo1, Tet2, Pnkd, Aamp, Preb, Ube2e1, Fam53c, Sf3b5, Lrrc49,
Ark2n, Srp14, Hjurp, A730008H23Rik, Clta, Cnr2, Swsap1, Abcb9, Il1b, Tmem181a, Marf1, Osgin2, Acadm, Maz, Ndufb5, Mrpl47, Timm17b, Pqbp1, Wdr3, Zfp558, Slc39a6, Elp2, Gbp7, Zfp871, E4f1,
Dynlt1b, Kpna4, Rab1b, Utp23, Dhps, Snapc5, Inhbe, Gm5150, Rara, Rc3h1, Fam227b, Dtwd1, Zfp512, Foxf2, Pgam1, Tbce, Ppp2ca, Dhx37, Nol6, Rack1, Gsk3b, Eml2, Adap1, Arl13b, Bsdc1,
Nfu1, Bcl2l14, Hat1, Fig4, Dhrs9, Mrps33, Cd37, Zbed4, Ltbr, Armc7, Patz1, Itgb1bp1, Atxn3, Hcst, Plekho2, Sft2d1, Frg1, Eif3l, Mettl25b, Isg20l2, Soat2, Arl11, Tagap1, Zfp53, Nedd8,
Gmpr2, Stk11ip, Pnrc2, Zfp157, Phactr4, Scap, Cad, Apba1, Tbl1xr1, Bcl3, Atp5mg, Lyn, Ipo11, Wdr75, Nat2, Ptpn6, Dscc1, Atxn7l3b, Polr3e, Elp5, Ctdnep1, Wdr1, Atp6v0a1, Gdpd5, Tmtc4,
Metrnl, Parp11, Rab29, Dynlt1c, H13, Limk2, Rad54b, Dynlt1f, Cd276, Aldh18a1, Akr1a1, Gpaa1, Adss, Atad2b, Rpl36a, Parvg, Gosr2, Acta2, Snip1, Dnali1, Zc3h18, Lcp1, Nsun3, Ppip5k2, Gin1,
Plcl2, Fam3b, Umps, Maged2, Tnfsfm13, Tnfsf12, Rpl28, Hnrnph2, Gla, Bank1, Noc2l, Malt1, Clns1a, Sucnr1, Lats2, Idh3b, Nup205, Arhgap11a, Itprid2, Incenp, Cmklr1, Ptp4a2, Nlrp3, Rab5a, Ifngr2,
Cant1, Ly96, Fancc, H3c10, Hif1a, Lipe, H2bc13, H2ac13, Pik3r6, Hk3, Socs5, Zfp473, Vrk3, Wdr70, Zfp408, Srp54b, Adra1a, Etf1, Rpl7l1, Mxd1, Ptpn22, Ncor2, Pex7, Srp54c, Hnrnpa0,
Klk1b11, Mppe1, Cyp2ab1, Wfdc17, Bri3bp, Wdr53, Fbxo45, Spata6, Prss43, Mis18bp1, Rpia, Wdfy3, Vps26a, Gbp3, H2-DMa, Cuedc2, Tmem154, Stab1, Cd84, Cd28, Ppp1r10, Mrps18b, Eif4enif1, Agmo, Pip5k1b,
Mpc2, Dcaf6, Nudt8, Gabpb2, Zfp111, Plcd1, Cdc42ep4, Tent5d, Chmp1b2, Cyb5r3, Hspa1b, Kremen2, Gpr137b, Kcnk7, Reep5, Arl8b, Ms4a6c, Cdkn1a, H2-T22, P2ry14, Gls, Gpr15lg, Gm6034, Cebpz, Kctd12,
E2f4, Ptpro, Rer1, Morn1, Mapkapk2, Lrrc20, Calhm2, Gid8, Dido1, Smpd1, Tyrobp, Actr1b, Dpp3, Ints6, Ncoa4, Caskin2, Dnajb9, Tnks, Cbll1, Clec4e, Dglucy, Rock1, 9430069I07Rik, Rtp4, Ddx20,
Uvrag, Aatk, Itsn1, Cryzl1, Arrdc4, Ccng1, Relb, Rab7, Dock2, Mnd1, Mcm8, Exosc8, Alg5, Satb2, Tank, Trappc14, Dnaaf4, Txn2, Trpv2, Trmt6, Tmt1a, Thap1, Lrmda, Kdm5a, Zfp24,
Cit, Kynu, Vma12, Poldip2, Dgkz, Ubc, Mcl1, Fbxo24, Ms4a6d, BC035044, Zkscan14, Cd72, G2e3, Tor4a, Sft2d2, Tspyl1, Nrde2, Pgap3, Nt5dc1, Dele1, Nipa2, Stra6l, Pabpc1, Slc25a17
